# pectoralis minor

Organism: Mus musculus
Source: Alliance of Genome Resources curated wild-type expression
Aspect: anatomical structure

Genes expressed here (11):
- Pitx2 (paired-like homeodomain transcription factor 2): (TS23, RNA in situ) PMID:21267068
- Btbd3 (BTB domain containing 3): (TS23, RNA in situ) PMID:21267068
- Sema6b (sema domain, transmembrane domain (TM), and cytoplasmic domain, (semaphorin) 6B): (TS22, RNA in situ) PMID:9361278
- Chrng (cholinergic receptor, nicotinic, gamma polypeptide): (TS23, RNA in situ) PMID:21267068
- Acyp2 (acylphosphatase 2, muscle type): (TS23, RNA in situ) PMID:21267068
- Tmem14c (transmembrane protein 14C): (TS23, RNA in situ) PMID:21267068
- Syt1 (synaptotagmin I): (TS23, RNA in situ) PMID:21267068
- Foxo1 (forkhead box O1): (TS26, knock-in reporter) PMID:21397048
- Gpr83 (G protein-coupled receptor 83): (TS23, RNA in situ) PMID:21267068
- Cldn11 (claudin 11): (TS23, RNA in situ) PMID:21267068
- Pygm (muscle glycogen phosphorylase): (TS23, RNA in situ) PMID:21267068

Identifier: EMAPA:18180
Parent terms: is a pectoralis
